# Abnormal plasma cell, Peripheral blood, Multiple Myeloma

Organism: Homo sapiens
Source: CellMarker 2.0
Tissue: Peripheral blood
Condition: Multiple Myeloma

Marker genes (3):
- CD38 (CD38 molecule): experiment (PMID 19728762)
- NCAM1 (neural cell adhesion molecule 1): reported as CD56; experiment (PMID 19728762)
- SDC1 (syndecan 1): reported as CD138; experiment (PMID 19728762)

Cell Ontology: CL:0000236
Papers: Phenotype of plasma cells in multiple myeloma and monoclonal gammopathy of undetermined significance. Neoplasma 2009 (PMID 19728762)
